Gene set: corneal ectasia
Species: Homo sapiens
Database: Harmonizome dataset DISEASES Text-mining Gene-Disease Association Evidence Scores
Set type: disease
Association: gene-disease associations from automated text-mining of biomedical literature
Measurement: association by text-mining

Genes (18):
VSX1, KCND3, AKAP5, RAB3GAP1, IFITM2, HSPB8, COL4A4, GREM2, COL4A3, DCT, TGFBI, MPIG6B, DPT, FLNA, CTSS, GJA1, CD68, STAT3
